Organism: Mus musculus
Source: miEAA, GO Annotations indirect mature

microRNAs (15):
- mmu-miR-105
- mmu-miR-150-5p
- mmu-miR-1971
- mmu-miR-1981-5p
- mmu-miR-291a-3p
- mmu-miR-294-3p
- mmu-miR-295-3p
- mmu-miR-302a-3p
- mmu-miR-302b-3p
- mmu-miR-302d-3p
- mmu-miR-3110-5p
- mmu-miR-3113-5p
- mmu-miR-3474
- mmu-miR-5125
- mmu-miR-5127

microRNA set: nucleotide-excision repair involved in interstrand cross-link repair (GO:1901255)
